Organism: Homo sapiens
Source: Enrichr library DisGeNET
Set type: genes associated with a disease
Resource: https://www.disgenet.org

Genes (17):
TRBV20OR9-2, HLA-A, ATR, MTX1, IFI27, MICA, SMC4, TP53, HPV18I2, SMC2, REL, PDLIM7, IL1B, ATM, FLNB, CDKN2A, TNFRSF6B

Gene list: Pyothorax-Associated Lymphoma
